Set: cdk7
Species: Homo sapiens
Database: Harmonizome dataset GeneRIF Biological Term Annotations
Description: cyclin-dependent kinase 7. The protein encoded by this gene is a member of the cyclin-dependent protein kinase (CDK) family. CDK family members are highly similar to the gene products of Saccharomyces cerevisiae cdc28, and Schizosaccharomyces pombe cdc2, and are known to be important regulators of cell cycle progression. This protein forms a trimeric complex with cyclin H and MAT1, which functions as a Cdk-activating kinase (CAK). It is an essential component of the transcription factor TFIIH, that is involved in transcription initiation and DNA repair. This protein is thought to serve as a direct link between the regulation of transcription and the cell cycle. [provided by RefSeq, Jul 2008] (NCBI Entrez Gene Database, 1022)
Set type: biological term
Association: gene-biological term associations from literature-supported statements describing functions of genes
Measurement: association by literature curation

Genes (15):
- ESR1 (estrogen receptor 1)
- BRD4 (bromodomain containing 4)
- HINT1 (histidine triad nucleotide binding protein 1)
- NR5A1 (nuclear receptor subfamily 5 group A member 1)
- CDK7 (cyclin dependent kinase 7)
- CDK9 (cyclin dependent kinase 9)
- CCNB1 (cyclin B1)
- CDK2 (cyclin dependent kinase 2)
- MNAT1 (MNAT1 component of CDK activating kinase)
- CDK1 (cyclin dependent kinase 1)
- CDK4 (cyclin dependent kinase 4)
- TAF7 (TATA-box binding protein associated factor 7)
- CCNH (cyclin H)
- H4C16 (H4 histone 16)
- CDKN1A (cyclin dependent kinase inhibitor 1A)
